# FANCM-MHF complex

Organism: Aspergillus nidulans FGSC A4
Source: Gene Ontology annotations
Aspect: cellular component
Evidence codes: IBA biological aspect of ancestor; IEA electronic annotation

A protein complex contains the proteins FANCM and MHF, or their orthologs, plays an essential role in DNA remodeling, protects replication forks, and is conserved in eukaryotes.

Genes annotated directly (3):
- ANIA_00598 (CENP-S family protein): part of, IBA; IEA
- ANIA_00957 (uncharacterized protein): part of, IBA
- ANIA_04752 (uncharacterized protein): part of, IBA; IEA

Identifier: GO:0071821
Parent terms: is a nuclear protein-containing complex
